Organism: Rattus norvegicus
Source: Reactome, Enrichment Map gene sets
Note: members projected from human orthologs

Genes (4):
Kcnj4, Kcnj14, Kcnj2, Kcnj12

Pathway: Classical Kir channels
Identifier: 10185929
